Organism: Homo sapiens
Source: miEAA, miRTarBase mature

microRNAs (36):
hsa-miR-3937, hsa-miR-149-3p, hsa-miR-6824-5p, hsa-miR-365b-3p, hsa-miR-331-3p, hsa-miR-101-3p, hsa-miR-1207-5p, hsa-miR-4768-3p, hsa-miR-7112-5p, hsa-miR-128-3p, hsa-miR-365a-3p, hsa-miR-5189-3p, hsa-miR-28-5p, hsa-miR-877-5p, hsa-miR-6783-5p, hsa-miR-6785-5p, hsa-miR-4763-3p, hsa-miR-335-5p, hsa-miR-6883-5p, hsa-miR-4693-3p, hsa-miR-92a-3p, hsa-miR-6504-3p, hsa-miR-6721-5p, hsa-miR-6743-5p, hsa-miR-218-5p,
hsa-miR-185-5p, hsa-miR-4728-5p, hsa-miR-4688, hsa-miR-5692a, hsa-miR-6825-5p, hsa-miR-582-5p, hsa-miR-342-3p, hsa-miR-4722-5p, hsa-miR-4644, hsa-miR-4306, hsa-miR-486-3p

microRNA set: SREBF2
